procuticle
Drosophila melanogaster, FlyBase phenotype annotations (phenotypic class, or the anatomical structure affected)

Lamellate innermost layer of cuticle between the epicuticle and the epidermis. It consists largely of protein and chitin. Within each lamella layer, chitin-protein fibers are arranged parallel to each other and to the surface of the underlying epidermis. The lamellae themselves are arranged in a helicoid fashion.

Identifier: FBbt:00004975
Parent terms: is a cuticle layer
Child terms with annotated genes: pupal exocuticle (1); pupal endocuticle (5)

Genes whose perturbation gives this phenotype (10):
- Alas (Aminolevulinate synthase): Alas<KG10015> (first instar larval stage) PMID:22293958
- grh (grainy head): grh<IM> PMID:22458773
- kkv (krotzkopf verkehrt): kkv<IB22> PMID:15747378
- knk (knickkopf): knk<1> PMID:16339194; knk<3-7H> PMID:22458773
- mmy (mummy): mmy<IK63> PMID:16368930; mmy<IL07> PMID:16368930
- rtv (retroactive): rtv<11> PMID:15844167
- Sec23 (Secretory 23): Sec23<9G> PMID:20520821
- Tb (Tubby): Tb<1> (larval stage) PMID:33292106
- ttk (tramtrack): ttk<D2-50> PMID:17881489
- TwdlL (TweedleL): TwdlL<93> (larval stage) PMID:33292106

Further genes annotated to more specific terms (5):
dpy, ftz-f1, pio, pot, Sec61beta
